Disease: autosomal recessive congenital nystagmus
Species: Rattus norvegicus
Database: Alliance of Genome Resources disease annotations
Description: A congenital nystagmus characterized by autosomal recessive inheritance.
Identifier: DOID:0111797
Synonyms: congenital motor nystagmus, autosomal recessive
Parent terms: is a autosomal recessive disease; is a congenital nystagmus
Child terms with annotated genes: autosomal recessive congenital nystagmus 8 (1)
Evidence codes: IEA electronic annotation

Associated genes (1):
- Robo1 (roundabout guidance receptor 1): implicated via orthology, IEA based on ROBO1 (Hsa)
